Organism: Mus musculus
Source: Enrichr library MGI Mammalian Phenotype 2017
Set type: genes associated with a phenotype

Genes (9):
- Apaf1 (apoptotic peptidase activating factor 1)
- Cp (ceruloplasmin)
- Foxc1 (forkhead box C1)
- Gsx2 (GS homeobox 2)
- L1cam (L1 cell adhesion molecule)
- Lats2 (large tumor suppressor 2)
- Myh10 (myosin, heavy polypeptide 10, non-muscle)
- Tead1 (TEA domain family member 1)
- Uchl5 (ubiquitin carboxyl-terminal esterase L5)

Gene set: MP:0000828 abnormal fourth ventricle morphology
